Organism: Drosophila melanogaster
Source: FlyEnrichr library GO Biological Process 2018
Set type: genes annotated to a Gene Ontology biological process

Genes (9):
- scw (screw)
- gbb (glass bottom boat)
- Med (Medea)
- hiw (highwire)
- sog (short gastrulation)
- tkv (thickveins)
- mav (maverick)
- sax (saxophone)
- dpp (decapentaplegic)

Set: cellular response to BMP stimulus (GO:0071773)
